Phenotype: obsolete NADH oxidation
Species: Danio rerio
Database: ZFIN single-gene phenotypes, by affected structure or process
Description: OBSOLETE. A metabolic process that results in the oxidation of reduced nicotinamide adenine dinucleotide, NADH, to the oxidized form, NAD+.
Identifier: GO:0006116
Synonyms: NAD (reduced) dehydrogenation; NAD (reduced) oxidation; NADH dehydrogenation; reduced NAD dehydrogenation; reduced NAD oxidation; reduced nicotinamide adenine dinucleotide dehydrogenation
Aspect: biological process

Genes whose perturbation gives this phenotype (1):
- enox1 (ecto-NOX disulfide-thiol exchanger 1): (decreased rate) WT + MO1-enox1 + MO2-enox1 ZDB-PUB-140101-37
